Kinase: KSR1 (kinase suppressor of ras 1)
Species: Homo sapiens
Database: KEA3, ARCHS4.coexp library
Content: genes co-expressed with the kinase across public RNA-seq samples

Co-expressed genes (300):
ABCA7, ABL1, ABTB1, ACIN1, ADAM8, ADAMTS14, ADAMTSL4, ADAR, ADCY7, ADD1, ADGRE5, AGPAT3, AHSA2P, AKNA, ALOX5, ANAPC2, ANKRD33B, ANXA6, ARAP1, ARAP3, ARHGAP30, ARHGAP4, ARHGAP45, ARHGEF1, ARHGEF2,
ARHGEF40, ARID1A, ARRB2, ATG16L2, ATN1, ATP11A, ATXN2L, ATXN7L3, BAG6, BAZ2A, BRD2, BTBD2, CABIN1, CAMTA2, CARM1, CARMIL2, CCDC83, CCDC88B, CCDC88C, CHD3, CIZ1, CLASRP, CMIP, CMTR1, CNOT3,
CORO1A, CPSF7, CREBBP, CSF2RB, CSK, CSNK1G2, CTDNEP1, CYTH1, DCAF15, DCAF8, DDX17, DENND3, DENND4B, DGKZ, DIAPH1, DNAJB2, DNM2, DOCK2, DOK3, DVL3, DYSF, EFHD2, EFL1P2, EHBP1L1, ELF4,
EML3, ENGASE, EP300, EP400, EVL, FAM157A, FAM168A, FAM193B, FAM53B, FAM78A, FBRS, FGR, FMNL1, FNBP1, FOXO4, FURIN, GAB2, GAK, GGA3, GIGYF1, GLT1D1, GLYR1, GMIP, GNAI2, GNB1,
GRK2, GRK6, GSK3A, GTPBP1, GTPBP2, HDAC5, HDAC7, HECTD4, HIRA, HK1, HNRNPUL2, HUWE1, IGF2R, INPPL1, INTS3, IQSEC1, KDM3B, KDM4B, KDM5C, KDM6B, KIF21B, KLF13, KMT2B, KMT2D, LCP1,
LDB1, LENG8, LILRA1, LRCH4, LYN, MAN2A2, MAN2C1, MAP3K3, MAP7D1, MAPK8IP3, MARK2, MCL1, MED12, MED15, MED25, MEF2D, MGAT3, MGRN1, MIB2, MICAL1, MID1IP1, MIDN, MINK1, MKNK2, MLLT1,
MLLT6, MOB3A, MTMR3, MYO18A, MYO1F, MYO1G, MYO9B, NADK, NBEAL2, NCF1, NCF1B, NCF1C, NCOR2, NEURL4, NFAM1, NFE2L1, NFKB2, NLRP1, NOP9, PACS1, PACSIN2, PBX2, PHF2, PHF21A, PHRF1,
PI4KA, PICALM, PIK3CD, PIK3R6, PIM1, PIP4K2B, PIP5K1C, PITPNM1, PKD1P1, PKN1, PLCB2, PLCG1, PLEKHM2, PNPLA6, POM121, PPM1F, PPP1R12C, PPP1R16B, PPP1R18, PPP1R9B, PPP6R1, PREX1, PRKACA, PRKCB, PRR12,
PRRC2A, PRRC2B, PSD4, PTK2B, PTPN23, PTPN6, R3HDM4, RAB35, RAPGEF1, RARA, RASGRP4, RASSF2, RERE, REXO1, RIN3, RNF44, RXRA, SBF1, SBNO2, SEC14L1, SEMA4D, SEMA7A, SEPTIN9, SETD1B, SF1,
SGSM2, SH3BP1, SH3BP2, SH3BP5L, SIN3B, SIPA1, SKI, SLC12A9, SLC35E2B, SLC45A4, SLC6A6, SMAP2, SNRNP70, SP1, SPI1, SRCAP, SREBF2, SRF, SRRM2, SSH2, STAT5A, STAT5B, STAT6, STK10, STK11,
STK40, STRN4, SUGP2, SUN2, SUPT6H, SYMPK, SYNGAP1, SYNPO, TAOK2, TBC1D2B, TCIRG1, TET3, TFE3, TFEB, TGFB1, TLE3, TLE5, TLN1, TMEM259, TNFRSF8, TNK2, TRBV16, TRRAP, TYK2, UBR4,
UBTF, ULK1, UNC13D, UPF1, USF2, USP19, VASP, WAS, WASH5P, WDTC1, WNK1, XAB2, XPO6, ZBTB32, ZBTB7B, ZC3H7B, ZDHHC18, ZFAND3, ZMIZ2, ZNF316, ZNF609, ZNF710, ZNF865, ZSWIM8, ZZEF1
